# ERICH5

Organism: Homo sapiens
Source: miEAA, miRTarBase mature

microRNAs (3):
hsa-miR-148b-3p, hsa-miR-192-5p, hsa-miR-215-5p
